Organism: Escherichia coli K-12
Source: Gene Ontology annotations
Aspect: molecular function
Evidence codes: EXP inferred from experiment; IBA biological aspect of ancestor; IDA direct assay; IEA electronic annotation

Genes annotated directly (2):
- deoB: enables, EXP PMID:1089430; IDA PMID:4992818; IEA; IBA
- yhfW (putative mutase YhfW): enables, IEA; IBA

GO term: phosphopentomutase activity
Catalysis of the reaction: D-ribose 1-phosphate = D-ribose 5-phosphate. Also converts 2-deoxy-alpha-D-ribose 1-phosphate into 2-deoxy-D-ribose 5-phosphate.
Identifier: GO:0008973
Parent terms: is a intramolecular phosphotransferase activity
